Organism: Mus musculus
Source: miEAA, GO Annotations indirect mature

microRNAs (1):
- mmu-miR-181a-5p

microRNA set: sugar transmembrane transporter activity (GO:0051119)
